Set: gigantocellular group, right
Species: Homo sapiens
Database: Harmonizome dataset Allen Brain Atlas Adult Human Brain Tissue Gene Expression Profiles
Set type: tissue
Association: gene-tissue associations by differential expression of gene across tissues
Measurement: gene expression by microarray

High expression (1096):
SLC6A5, TMEM151A, CD300C, EVI5L, E2F1, XPO6, KCNS3, PHLDA3, SLC10A3, SMURF1, TRADD, SC5D, RBM42, SLC35A2, MND1, PCYT2, GPD1, NKX2-2, PARP4, MTMR2, RTL4, PAQR4, APLP1, LAMP5, PTGIR,
RRBP1, RTCB, CLN8, PLOD1, AGPAT4-IT1, SERPINB8, SBDSP1, SOX8, KCNQ1DN, KRTAP4-2, PDE6G, LSMEM2, LOC148709, HBE1, TMEM64, OR8B8, SLC11A1, LOC439951, DHCR24, SEMA4D, RBPJP6, PLEKHH1, EIF3IP1, ZNF488, IL4I1,
SLC6A4, HOXD3, SOX10, ZNF503, USP31, ABCA2, NPC1, GPR37, ELOVL1, LSG1, PAX2, SYNGR2, OR11H4, MGC34800, DHCR7, RHOG, SEC22C, DNAJC22, INHBE, TMSB4Y, SEC61A2, TRAPPC3L, LIPE, SCAMP3, FSCB,
ODAPH, CANT1, CYB561A3, PNPLA6, ATMIN, STAB1, OR8B3, HBEGF, USO1, FOXM1, FDPS, LOC100294391, CERCAM, FEV, NINJ2, NAP1L4, BLID, PLLP, CARNS1, TMEM101, PAX8, SCAMP4, INPP1, RTKN, FNTB,
COLGALT2, FAM124A, KRTAP13-4, INSIG1, MYOD1, CSE1L, CLDN11, KRT71, HCG4B, CHRNA9, JAM3, DOHH, ACTR8, DTNB, TMEM139, GATA6, ELAC2, ATP10B, RUSC1-AS1, MBOAT1, ZDHHC12, ITGAL, MAB21L2, REEP4, TUBA1B,
UBXN8, KCTD9P6, OR2A9P, TUBA3D, RNH1, FAIM2, MMEL1, INHBA, QKI, PTGER4, ZDHHC9, C2, LMTK1, TMEM125, GJB1, SFTPC, STX4, TUBB4B, MTMR10, SLC37A2, FUT8-AS1, BNIP3, PROC, OTUD7A, TRPV5,
SLC25A28, TPH2, SHH, S100A8, FUT8, GAL3ST1, MAG, CDC42EP5, EIF3I, PAQR6, TUBA1A, LCE5A, FA2H, NXNL1, HOXA3, PF4, CNTN2, NKX6-1, FNTA, GPR153, KBTBD2, ZSCAN5A, CLEC4M, XPC, OLFM2,
PICSAR, KCTD9, UTS2R, LINC00957, ALAD, PYCR2, FDFT1, CPEB1, UFD1, TPGS2, UGT1A9, INPP5F, TALDO1, SQLE, SVIP, TUBB7P, IFNAR1, BPNT2, CNP, HHATL, C14orf119, ZNF205, LITAF, TF, PFKL,
COL9A2, PHF23, MRPL48, TMEM187, ARHGEF35, LY6G5C, TMEM63A, SUN2, TEKT4P2, CPTP, ST3GAL4, HPN, NEUROG1, ENPP6, SLC9B2, ARSI, RNF130, SCGB1D1, CYP51A1, SNX22, GJA10, TEX56P, GALR3, PLOD3, RAB9BP1,
ADIPOR2, FCGR3B, FHIT, BLOC1S2, SPAG9, NLRC5, SEC14L5, QDPR, RFFL, SYAP1, APOL4, UGT2B10, TP53TG5, FCN1, APBB2, POLR3G, PENK, ANKRD65, CCDC152, FCGR3A, ACAT2, GALNT6, LOC100131170, PLAAT2, AAR2,
DCANP1, GLA, ADGRE5, BACE1, ESYT1, MGC72080, CDC42EP2, IGFLR1, COL9A3, SERTAD4-AS1, DPYD, FEZ1, PRPSAP1, ERBB3, PLPP1, IL18BP, PACS2, DYNC1I2P1, LGALS9, TSHB, FLJ16124, CYB561D2, ISCU, CD22, MATN1-AS1,
SALL1, LZTS2, TTC32, IPPK, EMILIN2, CTSV, EML2, ATIC, SEMA3B, TCL1B, SH3TC2, ANP32BP1, C19orf38, TTC7A, CD300A, NKX6-2, OR10G3, CDC42EP1, IFIT2, GIPC1, TMEM235, OR1D2, FAM178B, WBP2, CERS2,
PRAF2, SLC31A2, WNT3A, TESK2, COL18A1, TTYH2, EVI5, SLC35E3, MSMO1, BLVRB, TTTY13, SLC11A2, PLPP2, AURKA, KIR3DL1, OR2T4, SENP2, CBR1, LOC401480, CDC20, ZDHHC8, ERMP1, ADAMTS4, LOC402644, CYB5R2,
MYADML2, MAL, TYMS, FBXO7, USP54, ACOT7, GRHPR, RELT, PITHD1, KRTAP5-7, ZFPL1, GJC2, CYP4F35P, MRPS9, ZFYVE16, SLC5A11, ARMCX6, LOC339352, CHMP2B, GDNF, PIGT, PEPD, SNX1, SIRT2, KLHL21,
SCARF2, OR5T3, EXOC8, HCN2, CALR, PDE6B, AKR1B10P1, STMN4, DEFB130A, LOC393078, MVP, SLC22A23, CACNG5, ADGRG2, ZNF565, FOLH1B, PLXNB1, PACC1, TBC1D12, CTF1, SYNJ2, ENDOD1, CCNB3, DNAI2, OR2T33,
TSPY1, LOC284912, BUD23, NATD1, HOXB4, HOXB2, NIPAL4, CD9, UTS2, KCNJ4, SLC4A2, TMEM33, ZFYVE19, SOX2-OT, ARHGEF15, JPT2, TNFRSF12A, GNPDA1, HAPLN2, CSAG3, TBC1D2, CNDP2, NCKAP5L, LGALS14, NAPSB,
LOC441454, ASB15, PLEKHG4, CCT6A, MSLN, TYMP, TMC7, KCNK6, OMG, LOC100131582, MARVELD3, LOC645195, GNAI1, HARS1, CDV3, PHLDB1, ARHGAP22, GLRA1, CCDC87, CASKIN2, IFITM5, EFS, SLAIN1, INTS13, CA14,
KLK6, TRIM35, CFL2, HOXD1, PFDN1, HOXA4, ARHGEF37, BCAP31, PRMT2, CBFB, CDC14B, LIPA, NRBP2, RAMP3, GLDN, EXOC3L2, LINC01548, KIR2DL4, UCK2, NEFL, PPDPF, OR5F1, MSLNL, IGFBP6, BACE2,
FHOD3, PFKFB4, GPR150, TMEM97, PSORS1C2, ASPA, AGTRAP, NDE1, HOXB3, SHROOM1, RIPK4, FAXDC2, SLC6A10P, CASTOR3P, CLEC10A, EFHD1, HSD3B7, S100A11, EDA, SLC46A1, LANCL1, BOK, MINAR2, LAPTM4B, PTPN6,
SEPTIN14, GIMAP6, PPP1R14A, MOG, WASHC5, CIMIP2A, LINC02897, HOXA5, SCFD2, AOC1, RAB7B, TRPV2, OR2T12, PKD1L2, MVK, RDH11, PXK, ATP6V1E2, LDLRAD2, S1PR5, MIR646HG, TMEM184C, PFDN2, RNF13, FAM8A1,
DIS3L, CRBN, TSEN15, KLHL14, SELENOP, FAM107B, GPR62, PALM3, SOX18, DBNDD2, SNX6, GLB1, CXCR3, TAL1, AGPAT4, LAYN, PLBD2, SNX27, WIPF1, CHCHD4, TMEM230, SLC12A6, COL4A5, KDR, DEFB124,
TMC6, IGFBP1, CCT6A2P, TAS2R39, KRT38, GK5, COL16A1, TSPO, ABHD17B, SGK2, MOBP, DNM2, GATA2, ADO, AGTPBP1, ZC3H13, FOLH1, CCL21, ARHGEF16, ACKR5, CCNDBP1, FRA10AC1, MMP19, PLSCR5, CD3D,
KRTAP4-1, SLC14A2, GLTP, HLA-DRB3, CREB5, SLC44A1, LSS, CPPED1, FAM43A, LOC100132831, ACAA1, H2AJ, FADD, IL17A, ABTB2, RASGRP4, B4GALT7, LOC440181, GAS6, RTCA, IGF2-AS, SLC45A3, NMB, ANP32B, KCNN4,
ACSL1, MRPL11, JKAMP, PRR5, FGFR2, CNDP1, LINC02381, ZBTB8OSP1, UCP2, TBCB, BOLA3, PSMD12, LOC729173, SCCPDH, LOC100130331, LOC100288560, PARN, MYRF, RBM11, KLK10, GOLGA2P11, DCUN1D4, OR10C1, SPPL2B, LOC728470,
ERMN, NTPCR, KRTAP2-3, LAIR1, RASGRP3, CDK18, TRIM58, YIPF1, YIPF6, SPTLC2, NDST4, GNAS, AKR1B1, SCRT2, VCY, TNFRSF21, DYNC1I2, FXYD4, AQP11, APCS, PLAAT3, RANBP3, CLDN7, TEX261, TRIM59,
PRSS56, GPIHBP1, PCDH9, VWA1, CSF3R, PNOC, TNFRSF8, NAT8B, PSRC1, LDB3, EBP, DPY19L4, AHNAK2, HOXA2, SMAD9, CDKN1C, PSEN1, FECH, ADCY7, CHRM5, MLPH, AFDN-DT, CHADL, PDE8A, PI16,
TMEM252, HSD17B7P2, LGALS3BP, ARHGEF1, MYLK, KRTAP4-4, SLCO3A1, PDE11A, UQCRC1, CELA2A, TFF2, BTBD16, POGK, RHBDL2, SGMS1, ATP13A2, SLC22A11, C21orf91, FBXO2, CASKIN1, VARS1, DMRTC2, SERPINA1, MYCN, EVI2A,
RPL13AP17, SLC25A1, CAPN3, LINC00626, KRTAP11-1, CCNB1, SYPL1, TRPM6, CLCN4, MAGED2, AP1M1, HM13, LINC00839, NDUFS5P2, OR2H1, NADSYN1, COMP, NRL, SLCO6A1, CRTAC1, DNAJC27, PLP1, CHRM2, ASAH2, RGPD8,
CLDND1, PTPN22, BATF2, FTHL17, GPRC5B, BLTP2, G6PC1, CALHM3, RHNO1, PRR18, SEMA6A, KCNG2, PALD1, CCT6B, MAP7, TFEB, PRR5L, CRHBP, HAGLR, GOLGA2, DACT2, MAN2A1, SLC61A1, FKBP15, CIB2,
HOMEZ, BTBD18, LOC342541, FAM238B, ISOC2, RNF214, COA4, PCYT1B, SPRING1, FAM13C, KRT9, EPS8L1, C10orf90, CNTNAP4, C1GALT1, SLC29A3, POPDC1, PDE1C, HMMR, GINS4, TTC4, SP100, SLC18A1, TREM2, ENPP4,
MALSU1, GREM1, CYP27A1, PTGES, EMC3, IRX4, LBX1, APOD, RUVBL1, AMPD3, STK39, SIGLEC14, ISX, ALDH16A1, IL10RB, ASB9, ERLN, ATP2A1, OLFML3, TLL2, SELENOS, CLCA4, SERHL, OR51A7, VKORC1,
CUTC, IQGAP1, ADSS1, RHOU, SLC48A1, GSN, BPIFB2, PIM3, INO80B, TARS3, RIMOC1, ODAM, STAMBP, RHCE, TRPV6, PLEKHB2, DNHD1, DSTNP3, IP6K3, RDX, CCNE2, UPRT, GPR148, LILRP2, PRRX2,
OR7E5P, GFM2, CEP97, C7orf25, FCGR1A, NSFL1C, FAF1, CALCR, DENND5A, CRYAB, ZMIZ1, FCHO1, POMGNT1, MXD3, TIE1, PLAAT5, AKR1C1, SUSD2, FLVCR1, POM121L12, GAL3ST4, MAPK6, RCCD1, FGF6, NKX2-5,
PPFIBP2, SECISBP2L, EEF1B2, FRMD5, LY9, GLIPR2, CPQ, ERVV-1, NPBWR1, SDSL, NR5A2, C22orf46P, KLHL4, MVB12B, MKRN3, FAN1, PRKCQ-AS1, CTNS, MPL, ZNF688, FOXE1, MTRR, NCOA7, RAD51, NDUFAF3,
MAGEB1, MAP3K11, P2RX7, TKT, GOLGA7, PCDH12, SOCS6, CTSLP6, OR5V1, MYO1D, NPW, EHMT1, LOC79160, ASF1B, SAP30L, GP9, TMEM98, IST1, PREX1, CEACAM16, NUDT16, OR2A1, EDIL3, FABP5P3, GLYATL1,
NFKBIB, C18orf32, OR10P1, NEUROG3, OR2A20P, PRRG4, GALNT15, LINC02901, TIMCCP1, ATP5ME, PRSS58, FMO4, FAM120B, DOK3, HMGCS2, CHCHD7, MBOAT7, MOCS1, DPH3, MLKL, SPRR2E, TMEM31, RRP36, OR2B2, HLA-DRB5,
NCAM1, PIP4K2A, ACTC1, PHYHIPL, WHRN, PIK3C2B, INF2, SLCO1A2, SETD9, GATA3, HTRA3, MRPL21, SMCO3, PTMA, LOC729458, SULT1C2, NAP1L1, UGT8, PLA2G4C, OR6K2, SHOX2, HCLS1, FRMD4B, TUBBP6, MBD3L3,
C17orf75, FAM3A, FAM228B, G6PC3, TMEM255A, PPIAP26, RAB8A, TRAK2, ONECUT3, PROKR1, LOC440173, NAPSA, MAN2A2, UQCRHP2, MINDY1, LILRA1, ALDH3B2, CCNQ, CEBPE, USP30-AS1, PYROXD2, LPAR5, LARP6, ERG28, SPP1,
PIEZO2, ASMT, RAPGEF5, TACC3, FNDC10, KIAA1958, TSPAN10, OR10H2, GSTT1, HACL2, WDR37, LOC284009, IGDCC4, ASPRV1, RNF139, FABP5, TBC1D10B, PEDS1, GRIN2D, TUBB4A, CLEC11A, PCSK6, TTC36, CLCN1, KLK9,
HLA-DQA2, CRYL1, PIF1, LOC100240735, RAC2, RBP7, SIGLEC15, ERN2, S1PR2, GPR156, MRPL45P2, ST13P2, AATF, POU4F1, PLEKHB1, TUBA1C, SLC20A2, CDX1, CALCOCO2, SILC1, FLNC, PIGM, NLRP1, DPP3, DPH3P1,
RETREG1, CEACAM1, LOC344967, ALX1, RXFP3, FAM225B, TYMSOS, TCHH, COMT, HOXD11, CCNI2, FAM225A, HAUS6, CDKN3, GBP4, LGALS9C, TREX1, ONECUT1, FFAR2, FSTL3, TRAF1, PLD1, SRPRB, MEX3D, CORO1B,
GOT2, C6orf136, BRD7P3, CES1, MAFG-AS1, MYPOP, P2RX3, MRAP, MCHR2-AS1, C2CD2, KLRC2, SIGLEC10, ARHGAP1, TARM1, HLA-K, FBXL14, VRK2, RIGI, SMOC2, SBDS, LMO2, PMP22, PROX2, SOWAHD, FUNDC2,
ATP5F1EP2, DPYSL2, OLIG2, CD3E, HSD17B12, TMCC2, PRXL2B, KCNJ2, LRRC8D, TRIM16, CATSPERT, SERHL2, DMRT2, MAGT1, APOBEC3B, MOSPD2, VDAC2, RBM3, PRR4, NKX2-3, CATSPER4, PSMC1P4, DHRS9, PTRH2, GNA14,
SLC12A9, HS3ST3A1, RCAN1, CHST3, RFNG, CTTN, MX1, PFN1P2, ADGRE2, CTNNA3, ZSCAN10, PSMA2, MON1B, KLK2, DLL1, LMF1, IPO13, GDI2, TMEM82, HMX3, ENPP2

Low expression (501):
TCEAL8, HOMER2, ZNF214, ODAD3, ARHGEF33, ZNF780B, FAM151B, DRC3, HIPK1, TTC8, AP1S3, ZNF154, ZNF205-AS1, PPP1R1B, DYRK1A, TTC21A, SUMO1, ZFAND5, MAP4K3, CSNK1G1, ZHX1, H4C3, C8orf48, LONRF1, CC2D2A,
TADA1, ZNF17, DLX5, MBL1P, PPIL6, PCDHA11, CEP112, ZBTB10, MANSC1, TEX29, EFHC2, IFT81, ZNF346, IQCC, DPY19L2P2, POLR1D, SDHAF4, CHPT1, LOC728637, SLC18B1, GLDC, USP49, TASP1, EML5, ITPR1,
SPRY1, ZNF398, MIR9-2HG, SORBS1, BBOF1, ELL3, CYS1, RPAP2, L2HGDH, CROT, CACNA1D, TCAP, IBSP, ACTR3BP2, BCAS4, PIP5K1A, MED21, ABHD17C, CRYGN, ZNF786, ADNP, ARL15, UBE2W, LIPJ, CFAP69,
TMEM120B, FAM185A, WNT7B, R3HDM4, WIPF3, ZNF639, RNF38, STPG4, HDIP1, GID8, CYTH3, FMN2, ZIK1, NCAM1-AS1, CYP21A2, PDSS1, CELF2, FAM107A, KCTD15, CARMIL1, KIAA0825, KTN1-AS1, RIN1, ARL5A, ZNF432,
CEP295, ZNRF3, ZNF81, CPLANE2, RPS24, CPLANE1, AIRIM, KIT, CDYL2, MFAP3, KLHL34, RNF145, LOC401805, OBSCN-AS1, TAF9B, MTERF2, VAX1, ETV1, NR3C2, EYA3, CRLS1, TNFSF12, LATS1, LINC00471, MICA,
ABCA4, NTRK2, SLC26A10P, NCOA2, LOC440792, RSF1, ZP1, EMC3-AS1, S100P, SLC2A12, ZC3H14, HDAC3, IGFBP5, HP1BP3, ARMC2, MTMR1, GABRA6, EXOSC3, CDC7, NUMB, CHM, DPY19L3, GLMN, FLACC1, TRPC6,
TIAM2, CDK17, ERP44, TFDP1, CCDC154, SF3B1, LAMB1, AMOTL1, DPY19L2, AKAP7, ASPH, RBM12, C1orf220, SLC38A6, EDEM1, C16orf89, KCNIP2, CIART, SLC16A2, CLYBL, ATF1, MYNN, RREB1, MTFMT, TRIM33,
SMAD1, ZNRF2P1, WDR27, DNAJC28, ZNF555, MKNK2, FBXW9, ZNF41, AGL, IRAK1BP1, ZNF180, PTPN4, DENND2B, ZNF587, PAK6, DOCK7, NUDT17, MTNAP1, BSPRY, SFXN5, SOX9, MRM3, ANKRD13C, ICA1L, PRORSD1P,
IP6K1, MPHOSPH9, ALKBH8, PPHLN1, TLCD1, ADAT2, NIPAL2, UBXN11, SPIRE1, FAM182A, HAPSTR1, PUS10, TMOD3, CFAP96, BRMS1L, SLC25A41, TLE1, PRRT3, ZNF497, ADNP2, THBS3, RGP1, LOC100289361, COG6, MRE11,
NCOA5, RCOR1, ZNF717, YIPF7, MAP3K12, FSD1L, TOR1B, FZD1, RSBN1, PLTP, EPB41L5, ACBD7, TTTY6B, USP44, FGD6, LGALS3, MAP3K5, CELF1, ZMYND10, LY6G5B, SARM1, DHX33, SHANK2, KRT33B, KIAA1614,
SPATA24, ZNF736, ZNF445, RSPH10B, MSI2, MAPK14, ERICH2, TRMT9B, ATRX, ZNF541, GRK3, SRSF4, AXIN2, FBXO4, LRRC37A17P, KCNJ1, TCERG1, ZNF534, SLC25A5-AS1, NUDT4, UBR5, BCL9L, NADK2, LIN7A, TOP6BL,
SLC4A4, MOCS3, CPNE6, RUNDC1, ZNF527, ZNF549, MOK, METTL2A, SIVA1, FER, SMIM19, CNTN5, CNST, HIF3A, PLIN5, LTBP3, PDE4DIP, PSORS1C1, NKAPD1, SYCE1, KDM5B, THUMPD2, TMEM67, CTNNB1, METTL24,
VPS25, RRAS2, PKIG, GASK1B, CEMIP, MAP3K4, FJX1, GSTM5, PRODH, ZNF770, ARHGAP5-AS1, ASPDH, PTGR3, NR4A3, CPSF6, PCDHB17P, FAM167A, MCC, ASXL2, SYNE1, POFUT3, TNPO2, SYCP2L, TLE3, FEM1C,
NR2F1, MRS2, MIX23, WDR73, DUSP5, HECTD2, FRMD6, ZNF382, PUM2, NFIB, LRP1B, CEBPA-DT, PHF14, MARCHF6, ERI1, CA9, LOC653513, CNEP1R1, MTMR12, ZNF836, LOC100294362, GABBR1, EDRF1, MTF2, CYP2C8,
LOC728100, ZNF8, CNOT4, ZNF148, TNKS2, CELF3, MIB1, DLGAP1, ARMH1, KLHDC4, DCLK3, PKP2, WDR19, PLAGL1, SEPTIN11, ZNF543, MAPK4, LINC00937, IQUB, ABHD13, SFTA1P, LCLAT1, SIRPB1, ZCCHC14, CNTN1,
CFAP47, NHP2, FOXD4L3, RBBP4, BRD1, MTRES1, HIVEP1, TRMT11, CPLX3, ADORA2B, IFNE, RUBCN, SLC35E2B, LOC728613, TCTN1, FBXL22, ST3GAL2, ZNF391, BORCS7, TBCK, FAM226A, EXOC4, ACTR3C, NOCT, RFX3,
CFAP70, HNRNPLL, CRB1, FREM1, MED13L, PSMG3-AS1, RASSF3, ANKRD45, PMS2P10, CERKL, MROH8, PMS1, NEK4, BOD1L2, THAP1, NIN, CDC42EP4, SLC6A20, FEM1B, WFDC1, ADAM32, FBXO11, RIDA, ZNF594, IFT122,
HS3ST1, WDR31, ZNF781, BUB1B, VN1R1, DTWD1, NOL10, ALDH1L1, LOC284837, ODF2L, NR2C2, CEP19, PPP4R3B, DRC12, MAP2K5, EXPH5, MSL1, ZNF544, CPE, CDK5R1, WHAMMP3, RCOR3, MAZ, ZDHHC21, FAM171B,
RLIG1, TMLHE, DYNC2H1, LOC100131826, PCDHGA12, TMEM107, CSNK2A1, MRPS30, ZNF91, PCDHB18P, ERCC6, C2orf15, RPP30, H2AC25, CCDC196, MAPK11, KNTC1, MREG, PURG, SUMO2, MOB1B, ZNF512B, KLHL23, PCDHB14, CCNT1,
TTTY10, TPRXL, CEP89, LGALS13, ZNF419, ZNF436, DUSP11, ZNF772, PPP1R35, TMEM184A, TCP10L, PPP1CB, CNOT6, OTOGL, METTL26, CHLSN, MFAP1, TMEM68, AMMECR1, CLDN10, PCDHB5, FZD3, LZTFL1, EMILIN3, DNAAF5,
EPS15L1
